GO Molecular Function Annotations
Organism: Homo sapiens
Source: Harmonizome
curated annotations of genes with molecular functions

## oxidative rna demethylase activity
Catalysis of the removal of a methyl group from one or more nucleosides within a RNA molecule involving the oxidation (i.e. electron loss) of one or more atoms. (Gene Ontology, GO_0035515)
Genes: ALKBH5, FTO

## sequence-specific transcription regulatory region dna binding rna polymerase ii transcription factor recruiting transcription factor activity
Interacting selectively and non-covalently with a specific sequence of DNA that is part of a regulatory region that controls transcription of that section of the DNA by RNA polymerase II and recruiting another transcription factor to the DNA in order to modulate transcription by RNAP II. (Gene Ontology, GO_0001133)
Genes: NR1H2

## c-c motif chemokine 19 receptor activity
Combining with the C-C motif chemokine 19 (CCL19) and transmitting the signal from one side of the membrane to the other to initiate a change in cell activity. (Gene Ontology, GO_0038117)
Genes: CCR7

## hydrolase activity, acting on carbon-nitrogen (but not peptide) bonds, in nitriles
Catalysis of the hydrolysis of any non-peptide carbon-nitrogen bond in a nitrile, a compound containing the cyano radical, -CN. (Gene Ontology, GO_0016815)
Genes: NIT1

## atp-dependent 5'-3' dna/rna helicase activity
Catalysis of the reaction: ATP + H2O = ADP + phosphate; this reaction drives the unwinding of a DNA/RNA duplex in the direction 5' to 3'. (Gene Ontology, GO_0033682)
Genes: PIF1

## oxidoreductase activity, acting on the ch-nh2 group of donors, nad or nadp as acceptor
Catalysis of an oxidation-reduction (redox) reaction in which a CH-NH2 group acts as a hydrogen or electron donor and reduces NAD+ or NADP. (Gene Ontology, GO_0016639)
Genes: GLUD1, GLUD2

## l-ascorbic acid transporter activity
Enables the directed movement of L-ascorbate into, out of or within a cell, or between cells. L-ascorbate, (2R)-2-[(1S)-1,2-dihydroxyethyl]-4-hydroxy-5-oxo-2,5-dihydrofuran-3-olate, is vitamin C and has co-factor and anti-oxidant activities in many species. (Gene Ontology, GO_0015229)
Genes: SLC23A1, SLC23A2

## inhibitory extracellular ligand-gated ion channel activity
Catalysis of the transmembrane transfer of an ion by a channel that opens when a specific extracellular inhibitory ligand has been bound by the channel complex or one of its constituent parts. Inhibitory ligands, such as GABA or glycine, open chloride-selective channels. (Gene Ontology, GO_0005237)
Genes: GABRB2, GLRA1, GLRA2, GLRA3, GLRB

## 1-phosphatidylinositol-3-phosphate 5-kinase activity
Catalysis of the reaction: a 1-phosphatidyl-1D-myo-inositol 3-phosphate + ATP = a 1-phosphatidyl-1D-myo-inositol 3,5-bisphosphate + ADP + 2 H(+). (Gene Ontology, GO_0000285)
Genes: PIKFYVE

## interleukin-1, type i, activating receptor activity
Combining with interleukin-1 to initiate a change in cell activity via signaling pathways and mediated by adaptor proteins. (Gene Ontology, GO_0004909)
Genes: IL1R1, IL36R

## transforming growth factor beta receptor, common-partner cytoplasmic mediator activity
A TGF-beta cytoplasmic mediator that forms a complex with a phosphorylated pathway-specific mediator. The heterocomplex translocates to the nucleus to regulate transcription. (Gene Ontology, GO_0030616)
Genes: SMAD4

## cyclin-dependent protein kinase activating kinase activity
Catalysis of the reaction: ATP + a protein = ADP + a phosphoprotein; increases the activity of a cyclin-dependent protein kinase (CDK). (Gene Ontology, GO_0019912)
Genes: CDKN1A

## sequence-specific dna binding rna polymerase i transcription factor activity
Interacting selectively and non-covalently with a specific DNA sequence in order to modulate transcription by RNA polymerase I. The transcription factor may or may not also interact selectively with a protein or macromolecular complex. (Gene Ontology, GO_0001167)
Genes: TAF1B

## all-trans-retinyl-palmitate hydrolase, 11-cis retinol forming activity
Catalysis of the reaction: H(2)O + all-trans-retinyl palmitate = 11-cis-retinol + H(+) + palmitate. (Gene Ontology, GO_0052884)
Genes: RPE65

## histone demethylase activity (h3-k9 specific)
Catalysis of the reaction: histone H3 N6-methyl-L-lysine (position 9) + alpha-ketoglutarate + O2 = succinate + CO2 + formaldehyde + lysine. This reaction is the removal of a methyl group from lysine at position 9 of the histone H3 protein. (Gene Ontology, GO_0032454)
Genes: KDM1A, KDM4C, KDM4D, KDM7A, PHF2, PHF8

## inositol-1,3,4,5-tetrakisphosphate 5-phosphatase activity
Catalysis of the reaction: 1D-myo-inositol 1,3,4,5-tetrakisphosphate + H2O = 1D-myo-inositol 1,3,4-trisphosphate + phosphate. (Gene Ontology, GO_0052659)
Genes: INPP5A, INPP5J, INPP5K

## type 5 metabotropic glutamate receptor binding
Interacting selectively and non-covalently with a type 5 metabotropic glutamate receptor. (Gene Ontology, GO_0031802)
Genes: HOMER1

## voltage-gated potassium channel activity involved in bundle of his cell action potential repolarization
Catalysis of the transmembrane transfer of a potassium ion by a voltage-gated channel through the plasma membrane of a bundle of His cell contributing to the repolarization phase of an action potential. A voltage-gated channel is a channel whose open state is dependent on the voltage across the membrane in which it is embedded. (Gene Ontology, GO_0086087)
Genes: KCNA5

## acireductone synthase activity
Catalysis of the reactions: 5-(methylthio)-2,3-dioxopentyl phosphate + H2O = 1,2-dihydroxy-5-(methylthio)pent-1-en-3-one + phosphate; (1a) 5-(methylthio)-2,3-dioxopentyl phosphate = 2-hydroxy-5-(methylthio)-3-oxopent-1-enyl phosphate; (1b) 2-hydroxy-5-(methylthio)-3-oxopent-1-enyl phosphate + H2O = 1,2-dihydroxy-5-(methylthio)pent-1-en-3-one + phosphate. (Gene Ontology, GO_0043874)
Genes: ENOPH1

## sodium:proton antiporter activity involved in regulation of cardiac muscle cell membrane potential
Catalysis of the transfer of a solute or solutes from one side of a cardiac muscle cell membrane to the other according to the reaction: Na+(out) + H+(in) = Na+(in) + H+(out). This transfer contributes to the regulation of the cardiac muscle cell plasma membrane potential. (Gene Ontology, GO_0086040)
Genes: SLC9A1

## dna-7-methylguanine glycosylase activity
Catalysis of the reaction: DNA containing 7-methylguanine + H2O = DNA with abasic site + 7-methylguanine. This reaction is the hydrolysis of DNA by cleavage of the N-C1' glycosidic bond between the damaged DNA 7-methylguanine and the deoxyribose sugar to remove the 7-methylguanine, leaving an abasic site. (Gene Ontology, GO_0043916)
Genes: MPG

## oxidoreductase activity, acting on paired donors, with incorporation or reduction of molecular oxygen, with nad(p)h as one donor, and the other dehydrogenated
Catalysis of an oxidation-reduction (redox) reaction in which hydrogen or electrons are transferred from NADH or NADPH and one other donor, and the latter donor is dehydrogenated. (Gene Ontology, GO_0046996)
Genes: SC5D

## neurotensin receptor activity, non-g-protein coupled
Combining with neurotensin, a neuropeptide active in the central and peripheral nervous system in mammals, and transmitting the signal from one side of the membrane to the other by a mechanism independent of coupling to G proteins. (Gene Ontology, GO_0030379)
Genes: SORT1

## hydrogen:amino acid symporter activity
Catalysis of the transfer of a solute or solutes from one side of a membrane to the other according to the reaction: amino acid(out) + H+(out) = amino acid(in) + H+(in). (Gene Ontology, GO_0005280)
Genes: SLC32A1, SLC36A1, SLC36A2, SLC36A3

## prostaglandin-f synthase activity
Catalysis of the reaction: NADP+ + (5Z,13E)-(15S)-9-alpha,11-alpha,15-trihydroxyprosta-5,13-dienoate = NADPH + H+ + (5Z,13E)-(15S)-9-alpha,15-dihydroxy-11-oxoprosta-5,13-dienoate. (Gene Ontology, GO_0047017)
Genes: AKR1C3, PRXL2B

## prostaglandin-e2 9-reductase activity
Catalysis of the reaction: (5Z,13E)-(15S)-9-alpha,11-alpha,15-trihydroxyprosta-5,13-dienoate + NADP+ = (5Z,13E)-(15S)-11-alpha,15-dihydroxy-9-oxoprosta-5,13-dienoate + NADPH. (Gene Ontology, GO_0050221)
Genes: CBR1

## cystine secondary active transmembrane transporter activity
Catalysis of the transfer of cystine from one side of a membrane to the other, up its concentration gradient. The transporter binds the solute and undergoes a series of conformational changes. Transport works equally well in either direction and is driven by a chemiosmotic source of energy. Chemiosmotic sources of energy include uniport, symport or antiport. (Gene Ontology, GO_0015328)
Genes: SLC7A11

## oxidoreductase activity, acting on paired donors, with oxidation of a pair of donors resulting in the reduction of molecular oxygen to two molecules of water
Catalysis of an oxidation-reduction (redox) reaction in which hydrogen or electrons are transferred from each of two donors, and molecular oxygen is reduced to two molecules of water. (Gene Ontology, GO_0016717)
Genes: FADS1, FADS2, FADS3, SC5D, SCD, SCD5

## histone demethylase activity (h3-k4 specific)
Catalysis of the removal of a methyl group from lysine at position 4 of the histone H3 protein. (Gene Ontology, GO_0032453)
Genes: RIOX1, KDM1A, KDM1B, KDM5B, KDM5C, KDM5D

## interleukin-1, type ii receptor binding
Interacting selectively and non-covalently with a Type II interleukin-1 receptor. (Gene Ontology, GO_0005151)
Genes: ERAP1, IL1RN

